Phenotype: growth in exponential phase: increased rate
Species: Saccharomyces cerevisiae S288C
Database: Saccharomyces Genome Database phenotype annotations
Description: Growth in liquid culture during the exponential phase.
Child terms with annotated genes: growth in exponential phase: increased rate (ethanol) (1); growth in exponential phase: increased rate (vanillin) (11); growth in exponential phase: increased rate (cadmium dichloride) (2); growth in exponential phase: increased rate (lead nitrate) (1); growth in exponential phase: increased rate (latrunculin A) (1)

Genes whose perturbation gives this phenotype (25):
- MAD2 (spindle checkpoint protein MAD2): null, classical genetics, deletion of MAD2, a component of the spindle checkpoint, rescues the growth defect in a strain conta PMID:39117795
- HSF1 (stress-responsive transcription factor HSF1): null, heterozygous diploid, slight increase in growth rate PMID:26022127
- BIR1 (survivin): overexpression, homozygous diploid, doubling time decreased from 146 min to 111 min; similar result with an N-terminal fragment, residue PMID:10702224
- SBP1 (Sbp1p): null, classical genetics, 30% faster growth relative to wt PMID:39617253
- ICY1 (Icy1p): overexpression, classical genetics, using a strain that lacks mitochondrial DNA (petite) PMID:14504216
- CCT6 (chaperonin-containing T-complex subunit CCT6): overexpression, classical genetics, using a strain that lacks mitochondrial DNA (petite) PMID:14504216
- AMN1 (Amn1p): null, classical genetics, null mutant has a slightly faster growth rate in all in both YPD and minimal media at all glucose co PMID:35361876
- SLD7 (Sld7p): null, classical genetics, doubling time 86.2 mins, relative to 77.5 mins for wt PMID:21487389
- GCR1 (transcription regulator GCR1): null, heterozygous diploid, slight increase in growth rate PMID:26022127
- SRL4 (Srl4p): null, classical genetics, reduced temperature (16°C) PMID:18337697
- TIM8 (protein transporter TIM8): null, classical genetics, null mutant enters exponential phase earlier and displays an increased rate of growth relative to wt PMID:40001574
- WHI5 (transcriptional repressor WHI5): null, classical genetics, reduced temperature (5°C), doubling time of a high density population grown at 5 deg C is reduced from 6 days in the wt control PMID:36473846
- HAP1 (Hap1p): overexpression, classical genetics, 20-25% increase in growth rate and a shorter glucose consumption phase during batch fermentation PMID:29468124
- CLN3 (cyclin CLN3): null, classical genetics, glucose (2%), specific rate of size increase (or growth) in the null mutant is increased relative to wt in glucose PMID:28357252
- CAF20 (Caf20p): null, classical genetics PMID:9118949
- ATE1 (arginyltransferase): null, classical genetics, elevated temperature (40°C), increased growth rate relative to wt in cells grown under heat-stress conditions (40°C) PMID:27685622
- LAC1 (sphingosine N-acyltransferase LAC1): null, classical genetics, increased growth rate relative to wt cells PMID:39719180
- CYS4 (cystathionine beta-synthase CYS4): overexpression, classical genetics PMID:22438835
- SNR84 (ncRNA): overexpression, classical genetics, biomass yield is also increased PMID:25555226
- SSB1 (Hsp70 family ATPase SSB1): overexpression, classical genetics, using a strain that lacks mitochondrial DNA (petite) PMID:14504216
- KIP1 (Kip1p): null, classical genetics, deletion of KIP1 rescues the growth defect in a strain containing three chromosomes, resulting from  PMID:39117795
- PGK1 (phosphoglycerate kinase): overexpression, classical genetics, high growth yield PMID:1580100
- PBP1 (Pbp1p): overexpression, classical genetics, using a strain that lacks mitochondrial DNA (petite) PMID:14504216
- CLB6 (B-type cyclin CLB6): overexpression, classical genetics, 83 minute doubling time compared to 99 minutes for wild type PMID:7651421
- TIP41 (Tip41p): overexpression, classical genetics, using a strain that lacks mitochondrial DNA (petite) PMID:14504216

Further genes annotated to more specific terms (14):
- AAN1 (Aan1p)
- DBP2 (DEAD-box ATP-dependent RNA helicase DBP2)
- GCY1 (glycerol 2-dehydrogenase (NADP(+)) GCY1)
- IPK1 (inositol pentakisphosphate 2-kinase)
- MBF1 (multiprotein-bridging factor 1)
- PDR5 (ATP-binding cassette multidrug transporter PDR5)
- PEX5 (Pex5p)
- PHO84 (phosphate transporter PHO84)
- RIM15 (protein kinase RIM15)
- SIP3 (Sip3p)
- SIR2 (NAD-dependent histone deacetylase SIR2)
- SNQ2 (ATP-binding cassette transporter SNQ2)
- YOR1 (ATP-binding cassette transporter YOR1)
- YPR1 (trifunctional aldehyde reductase/carbonyl reductase (NADPH)/glucose 1-dehydrogenase (NADP(+)) YPR1)
